# N6-methyladenosine-containing RNA reader activity

Organism: Macaca mulatta
Source: Gene Ontology annotations
Aspect: molecular function
Evidence codes: IBA biological aspect of ancestor; IEA electronic annotation; ISS sequence or structural similarity

A protein adaptor that recognizes and binds an RNA molecule modified by N6-methyladenosine (m6A), a modification present at internal sites of mRNAs and some non-coding RNAs.

Genes annotated directly (4):
- PRRC2A (proline rich coiled-coil 2A): enables, IEA; ISS
- YTHDC1 (YTH N6-methyladenosine RNA binding protein C1): enables, IEA; IBA
- YTHDF1 (YTH N6-methyladenosine RNA binding protein F1): enables, IEA; IBA
- YTHDF3 (YTH N6-methyladenosine RNA binding protein F3): enables, IEA; IBA

Genes annotated directly: enables, IEA (8):
FMR1, HNRNPA2B1, IGF2BP1, IGF2BP2, IGF2BP3, RBM33, YTHDC2, YTHDF2

Identifier: GO:1990247
Parent terms: is a protein-RNA adaptor activity
